DR1 (down-regulator of transcription 1)
Homo sapiens, ChEA3 tissue library, heart

Content: genes co-expressed with the factor in samples of this tissue

Co-expressed genes (300):
KRR1, NME7, MAPK14, GABPA, ALG10B, MCUR1, MRPL30, CEP97, UFD1, CTDSPL2, TBCEL, TKFC, UBXN2B, GLOD4, POLR3A, INO80C, AP5B1, LINS1, CEP250, ZNF227, ZNF655, CHMP4C, TUBGCP3, BTN2A2, FKRP,
RORB, ASPN, ZNF365, TRIM61, TNFSF4, PTPRT, CASP14, PLD2, EEF1A1P29, FTH1P20, CTD-2161E19.1, VDAC1P2, HIRIP3, RAB14, DPY19L3, DNAJC9, GAPDHS, LRRC4B, CROCCP3, HEMK1, RNF20, CELSR2, C22orf39, MAFG, HDAC1,
CCNT1, LIN37, DISP2, RNF40, CTB-63M22.1, DVL2, ZNF587B, UBASH3B, EPRS1, STXBP1, C1orf122, SNRPE, STX12, SSX2IP, UBQLN1, MOB1A, SLC7A2, GLO1, WIZ, DOCK1, ZNF609, DNAJC7, C2orf92, C19orf47, CASC3,
TUSC3, RALB, SLC16A1, ARL2, PPP4R2, HELZ, SSR4, PLEKHA5, SNF8, MCM4, SCAP, ATP2B1, LRIG2, ZFP90, TRA2B, ZBTB38, RPL23, FERMT2, NUCKS1, NF1, CHP1, BIRC2, CTDSPL, FRYL, MIEF1,
ARID1B, LETMD1, SBF2, PARVA, CCNL2, MCM3, NPIPA1, RMND5A, CORO1C, EIF3A, SERINC1, SMARCC2, CPEB4, HNRNPM, CAMK2B, SHMT2, ZMYM2, TANGO2, RPL32, SRSF3, HECTD4, FOXN3, SEC14L1, RPL39, FBXO45,
STMN1, DIRAS1, SUZ12, SREK1IP1, WARS1, RBM7, HNRNPD, JUN, EEF1AKMT2, MAP1B, ANAPC10, MZT1, RAB33B, CNOT7, BLOC1S5, TAF1D, UBL3, PRELID3B, SLC25A24, BBIP1, CACUL1, RAP2A, TMEM64, TMEM33, ATG12,
C2orf69, XIAP, CPD, PPP2R5E, SMAD5, ARL5A, DIMT1, CAAP1, AGFG1, PPIL4, SUB1, RBPJ, CRIPT, AEBP2, RLIG1, RPL23A, KBTBD7, LARP1B, GTPBP8, UBE2D3, RSBN1, ATG5, LSM8, YIPF6, THUMPD1,
BET1, SRGAP2C, NAA30, CCDC50, NEDD1, ACTR8, MED7, BBX, TENT4B, GMFB, NADK2, TRIM23, FSBP, RP11-382A20.3, ATG4C, SAV1, DEK, ZCCHC10, CNIH4, UFM1, ARMC1, PTBP3, LIN7C, TSN, RBM27,
CYP2R1, PPP3CA, GNAI1, PRPF40A, PAX6, TMA16, PDCL, KLHL9, GMCL1, NAA35, PEX13, SPRED1, EXOC5, ING3, TTC39B, SCYL3, TMX1, CXADR, CUL5, EXOSC3, SRBD1, SACK1A, ALG6, MICU3, VAPA,
TMEM106B, KCMF1, FBXO22, ITGB3BP, IMMP2L, MAN1A2, C1D, PIGM, KIAA1586, ARL6IP6, STYX, GPATCH2, MTDH, UFL1, NUDCD2, NDFIP2, DBR1, FBXO11, SNRNP48, GPALPP1, SRSF1, GPBP1, FOXN2, MTMR9, POLR1F,
TMEM220, MRPL42, PABPC4L, ARHGAP12, TRIM59, GCFC2, TYW2, CENPQ, LIN54, MTMR6, CWC22, IBTK, BAG4, SPTSSA, ARFIP1, SKA2, IER3IP1, KCNMB3, GEMIN2, NUDCD1, TEX30, FBXO33, RAB11A, DCAF10, CTNNB1,
BUB3, C1GALT1, KRABD5, LYPLA1, FBXO28, ZMYM1, SNRNP27, ZNF542P, OAZ1, TBPL1, PLEKHA2, RP11-315D16.2, APPL1, TOPORS, TAF1B, LCMT2, C1orf74, HDIP1, VMA21, SMIM15, PTER, GPD2, CISD2, HAUS6, SP4
